Transcription factor: AGL15 (AT5G13790)
Species: Arabidopsis thaliana
Database: AGRIS AtRegNet

DAP-seq targets, PMID 27203113 (2030):
4CL1, A/N-InvA, A/N-InvC, AAE7, ABCA12, ABCB15, ABCC1, ABCC12, ABCF1, ABCG1, ABCG3, ABCI19, ABF1, ABF3, ABF4, ABI5, ABIL3, ABO6, ABR1, ACA1, ACA9, ACAT2, ACC2, ACO2, ACR10,
ACR8, ADA2A, ADK1, ADR1-L1, AER, AG, AGB1, AGL102, AGL15, AGL18, AGL19, AGL21, AGL24, AGL30, AGL31, AGL38, AGL46, AGL55, AGL82, AGL86, AGL94, AGL97, AGL99, AGO3, AGO5,
AHP1, AIL7, AIR1, AIR3, AK-HSDH II, ALC, ALDH10A8, ALY2, ANX2, AO4, AOC4, AP1, AP2, AP3, APA1, APG3, APG8A, APK2A, APM1, APR1, APT3, APT4, ARAC1, ARF3, ARF6,
ARFD1A, ARFD1B, ArRABA1h, ARV1, ASA1, ASB1, ASG4, ASP1, ASPGB1, ASY3, AT14A, AT1G01130, AT1G01540, AT1G01730, AT1G02210, AT1G02460, AT1G02590, AT1G03022, AT1G03520, AT1G04300, AT1G04380, AT1G04500, AT1G04780, AT1G05030, AT1G05220,
AT1G05310, AT1G05400, AT1G05550, AT1G05575, AT1G05710, AT1G05790, AT1G05950, AT1G05960, AT1G06020, AT1G06980, AT1G07160, AT1G07170, AT1G07702, AT1G07747, AT1G08340, AT1G08580, AT1G09026, AT1G09480, AT1G09490, AT1G09550, AT1G09580, AT1G09600, AT1G10390, AT1G10650, AT1G10740,
AT1G10745, AT1G10980, AT1G11070, AT1G11210, AT1G11240, AT1G11700, AT1G11800, AT1G11960, AT1G12080, AT1G12160, AT1G12310, AT1G12460, AT1G12590, AT1G12630, AT1G12790, AT1G12990, AT1G13130, AT1G13380, AT1G13480, AT1G13940, AT1G14020, AT1G14180, AT1G14210, AT1G14345, AT1G14455,
AT1G14590, AT1G14600, AT1G14810, AT1G15240, AT1G15757, AT1G16040, AT1G16230, AT1G16260, AT1G16270, AT1G16430, AT1G16510, AT1G16670, AT1G16950, AT1G17230, AT1G17410, AT1G17620, AT1G17680, AT1G17744, AT1G17780, AT1G17790, AT1G17860, AT1G17940, AT1G18460, AT1G18700, AT1G19010,
AT1G19190, AT1G19230, AT1G19330, AT1G19390, AT1G19450, AT1G19860, AT1G20170, AT1G20370, AT1G20410, AT1G20823, AT1G21070, AT1G21470, AT1G21670, AT1G21920, AT1G21940, AT1G22060, AT1G22100, AT1G22180, AT1G22460, AT1G22490, AT1G22600, AT1G22767, AT1G22882, AT1G23130, AT1G23560,
AT1G23700, AT1G23790, AT1G24265, AT1G25300, AT1G25320, AT1G25420, AT1G25570, AT1G26200, AT1G26610, AT1G27040, AT1G27290, AT1G28180, AT1G28306, AT1G28447, AT1G28610, AT1G29010, AT1G29160, AT1G29715, AT1G29800, AT1G30070, AT1G30080, AT1G30320, AT1G30550, AT1G30660, AT1G30700,
AT1G31040, AT1G31093, AT1G31355, AT1G31440, AT1G31670, AT1G31730, AT1G31760, AT1G31772, AT1G31940, AT1G32250, AT1G32337, AT1G32600, AT1G32740, AT1G33110, AT1G33470, AT1G33700, AT1G33785, AT1G34200, AT1G34419, AT1G35430, AT1G35513, AT1G35570, AT1G35630, AT1G35740, AT1G36110,
AT1G36250, AT1G36270, AT1G36310, AT1G36360, AT1G36610, AT1G36675, AT1G36720, AT1G36940, AT1G36960, AT1G40099, AT1G41860, AT1G42320, AT1G42440, AT1G42450, AT1G42655, AT1G42703, AT1G43000, AT1G43200, AT1G43415, AT1G43690, AT1G43765, AT1G43820, AT1G43835, AT1G43895, AT1G44010,
AT1G44780, AT1G44830, AT1G45015, AT1G45020, AT1G45140, AT1G45229, AT1G45244, AT1G45688, AT1G46624, AT1G47300, AT1G47330, AT1G47340, AT1G47440, AT1G47460, AT1G47540, AT1G47655, AT1G47740, AT1G47900, AT1G48095, AT1G48210, AT1G48220, AT1G49475, AT1G50020, AT1G50450, AT1G50630,
AT1G50659, AT1G50740, AT1G50760, AT1G51090, AT1G51290, AT1G51810, AT1G52155, AT1G52696, AT1G52900, AT1G53035, AT1G53050, AT1G53110, AT1G53180, AT1G53190, AT1G53250, AT1G53430, AT1G53620, AT1G54320, AT1G54430, AT1G54890, AT1G55000, AT1G55175, AT1G55270, AT1G55550, AT1G55650,
AT1G55750, AT1G56140, AT1G56385, AT1G56390, AT1G56400, AT1G56630, AT1G56660, AT1G56670, AT1G57620, AT1G58110, AT1G58420, AT1G60095, AT1G60120, AT1G60160, AT1G60760, AT1G60890, AT1G61330, AT1G61740, AT1G62320, AT1G62370, AT1G62650, AT1G62770, AT1G62790, AT1G63535, AT1G63560,
AT1G63740, AT1G63770, AT1G63820, AT1G63920, AT1G64150, AT1G64625, AT1G64710, AT1G64870, AT1G65030, AT1G65985, AT1G66330, AT1G66360, AT1G67000, AT1G67300, AT1G67340, AT1G67480, AT1G67580, AT1G67720, AT1G67760, AT1G67855, AT1G68390, AT1G68400, AT1G68552, AT1G68570, AT1G68600,
AT1G68820, AT1G69190, AT1G69252, AT1G69523, AT1G70160, AT1G70280, AT1G70400, AT1G71070, AT1G71140, AT1G71150, AT1G71691, AT1G71910, AT1G72410, AT1G72490, AT1G73020, AT1G73390, AT1G73470, AT1G73950, AT1G74120, AT1G74140, AT1G74510, AT1G74840, AT1G75730, AT1G75760, AT1G76800,
AT1G76994, AT1G77095, AT1G77525, AT1G77620, AT1G77660, AT1G77800, AT1G78060, AT1G78995, AT1G79020, AT1G79210, AT1G79520, AT1G79710, AT1G79950, AT1G80640, AT1G80690, AT2G01008, AT2G01023, AT2G01090, AT2G01913, AT2G03040, AT2G03200, AT2G03350, AT2G03913, AT2G04039, AT2G04043,
AT2G04300, AT2G04675, AT2G04870, AT2G05050, AT2G05087, AT2G05340, AT2G05715, AT2G05730, AT2G05752, AT2G05915, AT2G05950, AT2G06140, AT2G06420, AT2G06775, AT2G07130, AT2G07395, AT2G07739, AT2G07784, AT2G08986, AT2G09820, AT2G10130, AT2G10260, AT2G10537, AT2G11870, AT2G12500,
AT2G12557, AT2G12580, AT2G12646, AT2G12730, AT2G12750, AT2G12945, AT2G12977, AT2G13118, AT2G13142, AT2G13180, AT2G13280, AT2G13480, AT2G13640, AT2G13830, AT2G13910, AT2G14430, AT2G14860, AT2G14950, AT2G15010, AT2G15292, AT2G15325, AT2G15550, AT2G15590, AT2G15810, AT2G16410,
AT2G16870, AT2G16905, AT2G17064, AT2G17530, AT2G17540, AT2G17600, AT2G17830, AT2G17860, AT2G17920, AT2G18100, AT2G18480, AT2G18530, AT2G18600, AT2G18770, AT2G18980, AT2G19220, AT2G19390, AT2G19460, AT2G19870, AT2G20050, AT2G20110, AT2G21180, AT2G21190, AT2G21260, AT2G21300,
AT2G21500, AT2G22530, AT2G22650, AT2G22760, AT2G22960, AT2G23450, AT2G23680, AT2G23840, AT2G24140, AT2G24165, AT2G24310, AT2G24360, AT2G24513, AT2G24560, AT2G25320, AT2G25520, AT2G25565, AT2G26135, AT2G26370, AT2G26940, AT2G27315, AT2G27750, AT2G27870, AT2G28060, AT2G28085,
AT2G28200, AT2G28507, AT2G28510, AT2G29070, AT2G29210, AT2G29290, AT2G29970, AT2G30540, AT2G30615, AT2G31040, AT2G31425, AT2G31480, AT2G31725, AT2G31850, AT2G31985, AT2G32110, AT2G32295, AT2G32430, AT2G32910, AT2G33350, AT2G33510, AT2G33520, AT2G34060, AT2G34310, AT2G34370,
AT2G34580, AT2G35155, AT2G35280, AT2G35612, AT2G35615, AT2G35733, AT2G35850, AT2G35859, AT2G37050, AT2G37070, AT2G37200, AT2G37530, AT2G38010, AT2G38090, AT2G38480, AT2G38510, AT2G39560, AT2G39640, AT2G40530, AT2G40570, AT2G40770, AT2G41130, AT2G41451, AT2G42310, AT2G42730,
AT2G43140, AT2G43180, AT2G43255, AT2G43490, AT2G43930, AT2G44130, AT2G44210, AT2G45135, AT2G45460, AT2G45540, AT2G45850, AT2G46000, AT2G46360, AT2G46560, AT2G46995, AT2G47485, AT2G47680, AT3G01250, AT3G01350, AT3G01472, AT3G01490, AT3G01810, AT3G02120, AT3G02300, AT3G03290,
AT3G03440, AT3G03550, AT3G03776, AT3G03970, AT3G04050, AT3G04830, AT3G04860, AT3G04970, AT3G05180, AT3G05500, AT3G05610, AT3G05640, AT3G05727, AT3G05770, AT3G06000, AT3G06142, AT3G06210, AT3G06440, AT3G06470, AT3G07090, AT3G07210, AT3G07620, AT3G07670, AT3G07900, AT3G08030,
AT3G08520, AT3G08530, AT3G08660, AT3G08820, AT3G09000, AT3G09040, AT3G09505, AT3G09620, AT3G10040, AT3G10195, AT3G10780, AT3G10810, AT3G11130, AT3G11420, AT3G11740, AT3G11850, AT3G11960, AT3G12450, AT3G13140, AT3G13175, AT3G13190, AT3G13226, AT3G13277, AT3G13600, AT3G13650,
AT3G13800, AT3G13898, AT3G13950, AT3G14172, AT3G14205, AT3G14220, AT3G14431, AT3G14480, AT3G14710, AT3G14860, AT3G15240, AT3G15410, AT3G15604, AT3G15610, AT3G16370, AT3G18330, AT3G19230, AT3G19300, AT3G19540, AT3G20015, AT3G20260, AT3G20541, AT3G20620, AT3G20850, AT3G20978,
AT3G21330, AT3G21530, AT3G21690, AT3G21990, AT3G22040, AT3G22150, AT3G22180, AT3G22250, AT3G22275, AT3G22410, AT3G22421, AT3G22540, AT3G22555, AT3G23040, AT3G23145, AT3G23270, AT3G23650, AT3G23770, AT3G24070, AT3G24120, AT3G24200, AT3G24390, AT3G24450, AT3G24640, AT3G24740,
AT3G25485, AT3G25577, AT3G25610, AT3G25700, AT3G25727, AT3G26100, AT3G26130, AT3G26580, AT3G26720, AT3G26800, AT3G26820, AT3G26934, AT3G27210, AT3G27390, AT3G27400, AT3G27520, AT3G27809, AT3G28153, AT3G28450, AT3G28680, AT3G28840, AT3G28915, AT3G28923, AT3G28940, AT3G29075,
AT3G29150, AT3G29440, AT3G29510, AT3G29515, AT3G29610, AT3G29630, AT3G29774, AT3G29820, AT3G29970, AT3G30122, AT3G30320, AT3G30345, AT3G30380, AT3G30714, AT3G30749, AT3G30750, AT3G31367, AT3G32021, AT3G32091, AT3G32164, AT3G32220, AT3G32360, AT3G32383, AT3G32395, AT3G32917,
AT3G33055, AT3G33058, AT3G33169, AT3G41761, AT3G42047, AT3G42200, AT3G42260, AT3G42390, AT3G42803, AT3G42860, AT3G42886, AT3G43120, AT3G43141, AT3G43142, AT3G43291, AT3G43546, AT3G43620, AT3G43660, AT3G43990, AT3G44080, AT3G44091, AT3G44093, AT3G44230, AT3G44325, AT3G44700,
AT3G44755, AT3G44798, AT3G44810, AT3G45210, AT3G45256, AT3G45550, AT3G45673, AT3G45800, AT3G45810, AT3G45851, AT3G45955, AT3G45990, AT3G46183, AT3G46280, AT3G46482, AT3G46500, AT3G46680, AT3G47230, AT3G47410, AT3G47490, AT3G47675, AT3G47800, AT3G48460, AT3G48515, AT3G48760,
AT3G49420, AT3G49790, AT3G50210, AT3G50295, AT3G50337, AT3G50560, AT3G50880, AT3G50910, AT3G51057, AT3G51090, AT3G51120, AT3G51135, AT3G51440, AT3G52320, AT3G53190, AT3G53235, AT3G53590, AT3G53960, AT3G54510, AT3G54520, AT3G54880, AT3G55180, AT3G55254, AT3G55840, AT3G55910,
AT3G56520, AT3G56600, AT3G57010, AT3G57200, AT3G57280, AT3G57680, AT3G57780, AT3G57790, AT3G57880, AT3G58380, AT3G58690, AT3G58720, AT3G58860, AT3G58950, AT3G59250, AT3G59660, AT3G60040, AT3G60150, AT3G60935, AT3G60980, AT3G61160, AT3G61660, AT3G61690, AT3G62570, AT3G62900,
AT3G63233, AT4G00585, AT4G00975, AT4G01030, AT4G01170, AT4G01260, AT4G01380, AT4G01490, AT4G01650, AT4G01700, AT4G01730, AT4G02180, AT4G02420, AT4G02450, AT4G02465, AT4G02480, AT4G02940, AT4G03020, AT4G03610, AT4G03620, AT4G04409, AT4G04925, AT4G05340, AT4G05370, AT4G05584,
AT4G06474, AT4G06477, AT4G06598, AT4G06636, AT4G06688, AT4G06692, AT4G06700, AT4G06702, AT4G06750, AT4G06752, AT4G07825, AT4G07856, AT4G07950, AT4G08039, AT4G08132, AT4G08138, AT4G08210, AT4G08263, AT4G08450, AT4G08520, AT4G08540, AT4G08570, AT4G08599, AT4G08800, AT4G08850,
AT4G08871, AT4G09100, AT4G09890, AT4G09950, AT4G10320, AT4G10360, AT4G10430, AT4G10490, AT4G10530, AT4G10720, AT4G10730, AT4G11400, AT4G11810, AT4G11910, AT4G11950, AT4G12450, AT4G12640, AT4G12950, AT4G13000, AT4G13215, AT4G13470, AT4G13611, AT4G13620, AT4G13955, AT4G14060,
AT4G14460, AT4G14720, AT4G14740, AT4G14900, AT4G15080, AT4G15240, AT4G15720, AT4G16451, AT4G16920, AT4G17000, AT4G17100, AT4G17360, AT4G17440, AT4G17590, AT4G17616, AT4G17713, AT4G17840, AT4G18150, AT4G18250, AT4G19006, AT4G19420, AT4G19450, AT4G19452, AT4G19570, AT4G19800,
AT4G19950, AT4G20160, AT4G20290, AT4G21437, AT4G21870, AT4G21880, AT4G21895, AT4G22290, AT4G22360, AT4G22530, AT4G22810, AT4G23215, AT4G23870, AT4G24630, AT4G24710, AT4G25310, AT4G25400, AT4G25845, AT4G26030, AT4G26120, AT4G26770, AT4G27610, AT4G28360, AT4G29090, AT4G29360,
AT4G29790, AT4G29930, AT4G29950, AT4G30020, AT4G30830, AT4G31010, AT4G31050, AT4G31170, AT4G31441, AT4G31530, AT4G32060, AT4G32340, AT4G32790, AT4G33625, AT4G33690, AT4G34290, AT4G34500, AT4G34790, AT4G34810, AT4G34950, AT4G35510, AT4G35837, AT4G36170, AT4G36195, AT4G36850,
AT4G36925, AT4G37190, AT4G37210, AT4G37620, AT4G38890, AT4G39040, AT4G39960, AT4G40011, AT5G01860, AT5G02540, AT5G02860, AT5G02990, AT5G03020, AT5G03140, AT5G03285, AT5G03660, AT5G03668, AT5G03700, AT5G03990, AT5G03995, AT5G04090, AT5G04520, AT5G04700, AT5G05030, AT5G05130,
AT5G05230, AT5G05570, AT5G05720, AT5G05900, AT5G06043, AT5G06060, AT5G06260, AT5G06730, AT5G06980, AT5G07090, AT5G07215, AT5G07315, AT5G07330, AT5G07380, AT5G07675, AT5G07950, AT5G08270, AT5G08430, AT5G08505, AT5G08695, AT5G08770, AT5G09430, AT5G09490, AT5G09820, AT5G09880,
AT5G10020, AT5G10040, AT5G10950, AT5G11080, AT5G11130, AT5G11140, AT5G11220, AT5G11900, AT5G12060, AT5G12280, AT5G13260, AT5G13340, AT5G14510, AT5G14720, AT5G14850, AT5G15000, AT5G15050, AT5G15300, AT5G15980, AT5G16200, AT5G16730, AT5G16800, AT5G17010, AT5G17040, AT5G17160,
AT5G17510, AT5G17610, AT5G17980, AT5G18005, AT5G18320, AT5G18650, AT5G18840, AT5G19250, AT5G19630, AT5G20120, AT5G20160, AT5G20225, AT5G20260, AT5G21030, AT5G21280, AT5G21940, AT5G22200, AT5G22400, AT5G22440, AT5G22545, AT5G22660, AT5G22700, AT5G22930, AT5G23027, AT5G23460,
AT5G23750, AT5G24000, AT5G24100, AT5G24240, AT5G24710, AT5G24750, AT5G24820, AT5G24830, AT5G24890, AT5G25170, AT5G25340, AT5G25440, AT5G25451, AT5G25530, AT5G25580, AT5G26050, AT5G26080, AT5G26146, AT5G26286, AT5G26670, AT5G26790, AT5G27340, AT5G27690, AT5G27880, AT5G27882,
AT5G27930, AT5G28053, AT5G28060, AT5G28085, AT5G28190, AT5G28237, AT5G28405, AT5G28410, AT5G28523, AT5G28526, AT5G28545, AT5G28664, AT5G28690, AT5G28715, AT5G29550, AT5G32460, AT5G33070, AT5G33280, AT5G33432, AT5G34849, AT5G35090, AT5G35113, AT5G35495, AT5G35540, AT5G35555,
AT5G35580, AT5G35615, AT5G35698, AT5G35753, AT5G35930, AT5G37250, AT5G37340, AT5G37360, AT5G37473, AT5G37940, AT5G37980, AT5G38344, AT5G38565, AT5G38610, AT5G39970, AT5G40382, AT5G40670, AT5G40710, AT5G40860, AT5G41071, AT5G41320, AT5G41500, AT5G41510, AT5G41590, AT5G42620,
AT5G43540, AT5G43930, AT5G44250, AT5G44270, AT5G44290, AT5G44345, AT5G44910, AT5G45000, AT5G45410, AT5G45440, AT5G45500, AT5G45840, AT5G45850, AT5G45905, AT5G45950, AT5G46040, AT5G46295, AT5G46300, AT5G46510, AT5G46910, AT5G47020, AT5G47435, AT5G47700, AT5G47900, AT5G48110,
AT5G48175, AT5G48220, AT5G48515, AT5G49040, AT5G49260, AT5G49350, AT5G49680, AT5G49950, AT5G49960, AT5G50030, AT5G50115, AT5G50190, AT5G50423, AT5G51110, AT5G51180, AT5G51250, AT5G51560, AT5G51890, AT5G52070, AT5G52145, AT5G52150, AT5G52480, AT5G52540, AT5G52730, AT5G52975,
AT5G53020, AT5G53030, AT5G53220, AT5G53320, AT5G53410, AT5G53610, AT5G53635, AT5G53820, AT5G53880, AT5G53930, AT5G54045, AT5G54400, AT5G54720, AT5G55100, AT5G55600, AT5G55670, AT5G56100, AT5G56370, AT5G56960, AT5G57200, AT5G57330, AT5G57400, AT5G57567, AT5G57710, AT5G57720,
AT5G58120, AT5G58370, AT5G58412, AT5G58900, AT5G59350, AT5G60000, AT5G60150, AT5G60570, AT5G60710, AT5G61670, AT5G61750, AT5G61990, AT5G62030, AT5G62350, AT5G62370, AT5G62560, AT5G64030, AT5G64230, AT5G64710, AT5G64735, AT5G64790, AT5G65207, AT5G65220, AT5G65470, AT5G65580,
AT5G65650, AT5G65910, AT5G66370, AT5G66830, AT5G66860, ATB' BETA, ATBET12, ATBFRUCT1, ATC, ATCES1, ATCHX1, ATCTH, ATE2, ATG18C, AtIPCS2, ATJ1, ATM, ATM1, AtMT4b, ATNTH1, ATRER1C1, ATRX, ATS, B160, BAG3,
BAM3, BAM4, BARD1, BBM, BBX13, BBX21, BBX28, BCA3, BEE3, BGAL12, BGLU16, BGLU24, BGLU3, BGLU44, BGLU5, bHLH38, BLH1, BLH4, BOB1, BOP1, BOP2, BPEp, BRH1, BRL1, BSK1,
BT2, BZIP27, bZIP3, BZIP49, bZIP52, bZIP58, BZS1, CAM3, CARB, CAT3, CB5-B, CBF1, CBF2, CBSX3, CCD8, CCL, CCR1, CCT, CDC20.2, cdc2cAt, CDPK6, CER10, CESA1, CESA4, CGL1,
CHX21, CI51, CIB1, CIL, CIP1, CIP8, CKB1, CKL2, CKX1, CLA1, CLF, CLPB3, CLS, CNGC3, COAD, COBL11, COI1, COL5, COL9, CPK13, CPK22, CPK24, CPL3, CRCK3, CRF1,
CRF10, CRF11, CRK10, CRK23, CRK32, CRK40, CRLK1, CRT3, CSA1, CSI1, CSLB01, CSLC5, CSLD5, CSLD6, CSN5B, CSTF64, CWLP, CYCD6;1, CYP702A7P, CYP704A1, CYP704A2, CYP705A16, CYP705A18, CYP706A5, CYP707A1,
CYP707A3, CYP707A4, CYP708A2, CYP710A3, CYP71A15, CYP71A19, CYP71B33, CYP71B5, CYP72A9, CYP76C3, CYP81D5, CYP82C4, CYP94B1, CYP94B2, CYP98A3, CYSD1, DAD1, DAR3, DCL2, DEG3, DET2, DFB, DPD1, DREB1A, DREB26,
DRM3, DTA2, DTA4, DTX35, ECT6, EDA2, EDA31, EDS5, EGL3, EGY2, EIF3A, EIN4, ELIP1, EMB1290, emb1507, emb1967, emb2394, EMB2765, EMB2771, EMB3003, EMB3127, EMS1, ENODL13, ENODL22, EP1,
EPC1, EPR1, ERD15, ERD4, ERD6, ERF38, ERL1, ESP, ESP3, ETT, EXGT-A3, EXO70H8, EXP3, EXPA23, EXPB4, FAAH, FAB1A, FAF1, FAF3, FAF4, FAP3, FBH2, FBH3, FBW2, FD,
FEI2, FER, FER4, FH3, FIE, FLA2, FP6, FRA3, FRB1, FSD2, GA2OX4, GAE6, GASA4, GASA6, GATA15, GATA3, GATA9, GATL2, GAUT10, GAUT13, GH9B13, GH9B15, GH9B8, GIF3, GL3,
GLC, GLIP2, GLR2.6, GLR2.7, GLT1, GPAT1, GPK1, GPP1, GR1, GRF2, GRP2B, GSK1, GSTT2, GSTT3, GTG1, GTL1, GUS3, GYRB3, HA1, HA11, HA4, HAC5, HAT9, HB-1, HB21,
HB22, HB23, HB34, HB40, HCF101, HCF164, HDG2, HEC1, HEC3, HEMG2, HESO1, HISN6B, HKT1, HMG1, HMGB5, HR1, HSFA7A, HSL1, HSP18.2, HSP81-3, HST, HVA22A, HWS, IAA14, IBR3,
ICK5, IDA, IDD12, IDD2, ILA, ILL6, ILR3, IMPA-4, IMS2, ING1, INO, INT1, IP5PII, IQD13, IQD25, iqd32, IQD5, IQD7, ISA3, JAG, JAL31, JAR1, JAZ11, JAZ12, JAZ4,
JLO, KCR1, KCS2, KCS6, KEA3, KEA6, KEU, KIN10, KIN11, KMS1, KNU, KOR2, KP1, KUP10, KUP11, LAC16, LACS6, LBD33, LBD35, LBD4, LCR2, LCR31, LCR37, LCR41, LCR50,
LCR67, LEC1, LEJ2, LINC1, LIP1, LOB, LON2, LOX1, LOX6, LPAT5, LPP3, LPP4, LRL1, LSH3, LTL1, LUP1, LUP5, LYK3, LYM1, MAF1, MAP70-1, MAP70-4, MAPR4, MBD1, MBD9,
MEA, MEE21, MEE23, MEE3, MEF29, MGDC, MGT9, MIR156d, MIR156e, MIR157a, MIR166g, MIR168b, MIR169j, MIR390a, MIR403, MIR843, MIR862, MKS1, MLO5, MMZ2, MP, MS1, MSBP1, mSFC1, MSL3,
MSL9, MSRB5, mtHsc70-1, MTM2, MTPA1, MUB1, MUB6, MUG4, MUTE, MYB110, MYB119, MYB12, MYB121, MYB14, MYB27, MYB33, MYB37, MYB57, MYB59, MYB6, MYB78, MYB86, MYB90, MYB93, MYB94,
MYBL2, MYR1, NAC004, NAC014, NAC025, NAC038, NAC058, NAC075, NAC083, NAC096, NAC3, NAK, NAKR2, NAP12, NAS4, NCED2, NCS1, NDL3, NDT1, Nek7, NET2D, NF-YA4, NF-YA8, NF-YB13, NF-YB5,
NF-YC6, NHX4, NHX6, NIG1, NIK2, NINJA, NLM1, NodGS, NP1, NPC4, NPH4, NRAMP5, NRAMP6, NRPB2, NRPB6B, NRT1.1, NRT1.7, NRT1:2, NSF, NST-K1, NUDT7, OFP15, OHP2, OPT1, ORG1,
ORP2B, OS9, OST1, OTC, p24delta5, P5CR, PAA1, PAF1, PAM68, PAP2, PAP29, PAP3, PCL1, PDE327, PDIL1-3, PDK, PDLP2, pEARLI4, PEPR1, PEPR2, PER4, PERK11, PERK14, PES1, PES2,
PEX13, PEX4, PFK1, PGLCT, PGR3, PGSIP8, PHE1, PHO1;H1, PHOT1, PHT1;4, PHT1;9, PHYA, PHYE, PIF3, PIF4, PIL5, PIN1, PIR121, PKP-BETA1, PLAT3, PLDALPHA3, PLDBETA2, PLL2, PLL4, PLP6,
PLPB, PLT2, PMH1, PMH2, PMT6, Pnsl5, POK2, POLD4, PP2-A12, PP2-A14, PP2-A4, PP2-A7, PP2-A8, PP2-B1, PPa5, PR-1-LIKE, PRA1.E, PRE1, PRK1, PRP2, PRP40B, PRS2, PSKR2, PUB43, PUB8,
PUB9, PUM10, PUM11, PUM3, PUM8, PUM9, PUP4, PYL1, PYR1, QS, QUL1, QUL2, RABG1, RAP2.10, RAP2.4, RAP2.7, RBCS1A, RBL2, RBP47A, RD26, RECA2, RGF5, RGF6, RHA1, RHA2A,
RHA2B, RHD1, RHD4, RKF1, RL2, RL6, RLK1, RLP20, RLP23, RLP24, RLP26, RLP27, RLP28, RLP3, RLP31, RLP39, RLP54, RLP55, RLP7, ROPGAP3, ROPGEF14, RPL18, RPS6, RPT1A, RPT2,
RR18, RR20, RR3, RS40, RS41, RSH2, RSY3, RTFL8, RWP1, SAD1, SADHU5-1, SADHU9-1, SAG101, SAP10, SAR1, SAR2, SAT32, SAUR21, SAUR9, SBP3, SCL14, SCO2, scpl10, scpl20, scpl29,
scpl30, scpl38, SDG16, SDG29, SDG4, SDH1-2, SDH2-1, SDP6, SDR2, SEC10, SEC14, SERPIN1, SFH12, SHM2, SHP1, SHP2, SHV3, SIGC, SIP2, SIP4, SK10, sks17, SKU5, SLP2, SMAP1,
SNL2, SNRK2.10, SNRK2.3, SNZ, SOB3, SOB5, SOS2, SOT12, SOT7, SPT, SPX1, SQE2, SRF3, SRF8, SRG3, SRO4, SSL2, ST2B, ST4C, SUC2, SUE4, SULTR1;3, SUP, SUS1, SUT4,
SUVR1, SVB, SVL1, SVP, SWC2, SWEET14, SWEET2, SWEET4, SWI3B, SYTB, TAO1, TAP38, TBL5, TCP12, TCP4, TCP5, TGA10, TGA9, TGG1, THAS1, THO5, TIC, Tic20-I, TIM17-3, TIM9,
TLP10, TLP18.3, TMAC2, TOC132, TOC159, TOE3, TON1A, TOP1BETA, TPS1, TPS11, TPS3, TRFL8, TRM20, TRM21, TRM22, TRM26, TRM33, TRN1, TSO2, TT10, TT16, TT7, TTN7, TUB4, UBP12,
UBP22, UBQ9, UFD1, UGT72E1, UGT73B3, UGT73C2, UGT80B1, UGT84A2, UMAMIT17, UMAMIT31, UMAMIT45, UNE2, UPL6, UTR2, VEL1, VEL3, VHA-A2, VIM5, VPS35C, VTE5, WAK5, WNK5, WOX13, WOX8, WRI4,
WRKY2, WRKY25, WRKY29, WRKY38, WRKY60, WRR4, XBCP3, XERICO, XIE, XLG2, XRCC2, XTH1, XTH12, XTH20, XTH28, XTH32, XXT4, XYL4, YAB5, YSL2, YUC2, YUC8, ZF14, ZFHD1, ZFN2,
ZFP3, ZIP2, ZIP4, ZIP7, ZW18
